Curated gene-disease associations, DisGeNET
Organism: Homo sapiens

Back Pain: PLAT
Back Pain with Radiation: PLAT
Back Pain without Radiation: PLAT
Bacteremia: CISH, PLAT, TIRAP
Bacterial Infections: TBCE
Balkan Nephropathy: TP53
Baller-Gerold syndrome: RECQL4
Balo's Concentric Sclerosis: POLG
Bamforth syndrome: FOXE1, BCHE
Band Heterotopia of Brain: EML1
Bannayan-Riley-Ruvalcaba Syndrome: PTEN, FGFR2
Baraitser Brett Piesowicz syndrome: OCLN
Barakat syndrome: GATA3
Bardet-Biedl syndrome 2 (disorder): BBS2
Bardet-Biedl syndrome 3: ARL6
Bardet-Biedl syndrome 4 (disorder): BBS4
Bare Lymphocyte Syndrome, Type II, Complementation Group A: CIITA
Bare Lymphocyte Syndrome, Type II, Complementation Group C: RFX5
Bare Lymphocyte Syndrome, Type II, Complementation Group D: RFXAP
Bare Lymphocyte Syndrome, Type II, Complementation Group E: RFX5
Bartter syndrome, antenatal , type 2: KCNJ1
Bartter syndrome, antenatal type 1: SLC12A1, KCNJ1, MAGED2
Bartter syndrome, type 3: CLCNKB
Basal ganglia disease, biotin-responsive: SLC19A3
Basan syndrome: SMARCAD1
Basaran Yilmaz syndrome: GJA1
Bathing suit ichthyosis: TGM1
Becker Generalized Myotonia: CLCN1, SCN4A
Becker Nevus Syndrome: ACTB
Behavioral tic: SNAP25
Behr syndrome: OPA1
Benign Focal Epilepsy, Childhood: KCNT1
Benign Hereditary Chorea: NKX2-1, ADCY5, CACNA2D2
Benign Neonatal Epilepsy, Nonfamilial: KCNQ2
Benign Occipital Epilepsy: KCNT1
Benign Rolandic Epilepsy: GRIN2A, GABRG2, SRPX2
Benign Samaritan congenital myopathy: RYR1
Benign Supratentorial Neoplasms: PMS2
Benign essential blepharospasm: DRD5
Benign familial mesial temporal lobe epilepsy: CPA6
